Organism: Mus musculus
Source: miEAA, miRPathDB GO Cellular component mature

microRNAs (1):
mmu-miR-126a-5p

microRNA set: chromosome telomeric region
